Organism: Homo sapiens
Source: Enrichr library Rummagene signatures
Set type: gene sets mined from supplementary tables of open-access papers
Resource: https://rummagene.com/

Labelled down (283):
ABCA6, ACKR3, AFDN, AGTRAP, ALDH2, ALDH3A2, ALG2, ALPK1, ALPL, ANKRD12, ANKRD26, ANKRD37, ANXA2, ANXA2P2, ANXA5, APOBEC3B, APOBEC3D, APOBEC3F, APOBEC3G, APOBEC3H, APP, ATP8B1, B3GALNT1, BAIAP2, BAIAP3,
BCAR3, BID, BSPRY, CA2, CABLES1, CASP1, CAV1, CCDC88A, CCL4, CCL4L1, CCL4L2, CCND1, CD38, CD5, CD6, CD70, CDH24, CDIP1, CENPS, CENPS-CORT, CEP70, CHD3, CHEK2, CHL1, CKB,
CNKSR3, CNN3, COL1A1, COL9A2, COL9A3, COLGALT2, COQ2, COQ3, CPLANE1, CPM, CREB3L1, CRIP1, CRIP2, CRYM, CTTNBP2NL, CXCL9, CYB561, CYB5R2, CYBRD1, DACT1, DDAH2, DDR1, DHRS3, DNASE1L3, DOC2A,
DOK2, DPF3, DRAM1, DTX4, DUSP2, DYRK3, EGR1, EGR3, EMILIN2, EML6, ENPP4, ENPP5, EPB41L4B, ESR2, FABP5, FABP5P3, FAM114A1, FAM81A, FEZ1, FILIP1L, FKBP5, FUT4, FYN, FZD1, GADD45G,
GEM, GFOD1, GPAT3, GPER1, GPM6A, GPR160, GPR34, GPR68, GPX1, GRIK4, HLTF, HMCES, HOMER1, HOMER3, HOPX, HPD, HSPB1, ID2, ID3, IFI44, IFIT3, IL12B, IL6R, IL9R, INKA1,
IQCC, IQGAP2, IRAG2, ISYNA1, ITM2B, JAZF1, JOSD1, KALRN, KAT6B, KCNH8, KCNS3, KHDRBS2, KHDRBS3, KIF13A, KIF21A, KIF26B, KLHL14, KRT18, LAMC1, LDAF1, LDLRAP1, LGALS9, LGALS9B, LGALS9C, LHFPL2,
LMCD1, MAMLD1, MAP3K6, MAPK13, MARCHF9, MBNL3, MCTP2, MEST, MGAT5, MNDA, MOXD1, MS4A4A, MS4A4E, MTURN, MYO1B, MYO1E, NAB2, NFATC1, NHERF2, NOTCH2, NQO1, NR4A1, NRG4, NRP2, NTNG1,
NUDT1, OXR1, P2RY6, PACSIN3, PADI2, PANK1, PCDHGC3, PDCD1, PDE4A, PDE8A, PDGFA, PEAK1, PECAM1, PHACTR1, PHLDA3, PITPNM2, PLAC8, PLAUR, PLBD1, PLD4, PLEK, PLEKHA1, PLK3, PMEPA1, PON2,
PPM1J, PRKAR2B, PRR18, PSME4, PSMG4, PSTPIP1, PTAFR, PTPN12, PTPN22, PTPRS, PYHIN1, QKI, RAB15, RAB20, RAMP1, RASGEF1B, RASSF4, RBMS1, RCBTB2, RGS12, RHOC, RTKN, S1PR1, SACS, SBF2,
SCML2, SCNN1G, SEC61B, SEC62, SERPINE2, SETD7, SGPP2, SH3BP2, SH3BP5, SIT1, SLA2, SLC16A6, SLC37A2, SLC39A10, SLCO4A1, SMC6, SMIM14, SMS, SNX9, SORL1, SPOCK2, SPTB, STAT4, STEAP3, SYTL3,
TAMALIN, TASL, TCFL5, TENM4, TGIF1, TIGIT, TIMP1, TLCD1, TLCD3A, TM6SF1, TMCC3, TMEM130, TMEM164, TMEM266, TNFRSF18, TNFRSF4, TNFSF14, TNFSF9, TNNI2, TOP1MT, TP53I11, TRIM9, TRPS1, TUBB2A, TYMP,
UBASH3B, UBE2E1, UBXN8, VPS37B, WHRN, WLS, WNT10A, ZBTB32

Gene list: PMC9566906-jci-132-156254-s124.xlsx-Fig3 CD40L stimulation-CD40L Stimulation DOWN Vs CD40L IL-4 Stimulation
Study: PMC9566906
